Organism: Mus musculus
Source: RegNetwork

Targets (20):
- Gtf3c3 (general transcription factor IIIC, polypeptide 3)
- Gtf3c1 (general transcription factor III C 1)
- Gtf3c4 (general transcription factor IIIC, polypeptide 4)
- Polr3k (polymerase (RNA) III (DNA directed) polypeptide K)
- Polr3h (polymerase (RNA) III (DNA directed) polypeptide H)
- Polr1c (polymerase (RNA) I polypeptide C)
- Polr2k (polymerase (RNA) II (DNA directed) polypeptide K)
- Tbp (TATA box binding protein)
- Polr3f (polymerase (RNA) III (DNA directed) polypeptide F)
- Polr2e (polymerase (RNA) II (DNA directed) polypeptide E)
- Lzts1 (leucine zipper, putative tumor suppressor 1)
- Polr2f (polymerase (RNA) II (DNA directed) polypeptide F)
- Polr3g (polymerase (RNA) III (DNA directed) polypeptide G)
- Polr3d (polymerase (RNA) III (DNA directed) polypeptide D)
- Polr2l (polymerase (RNA) II (DNA directed) polypeptide L)
- Polr3b (polymerase (RNA) III (DNA directed) polypeptide B)
- Polr3e (polymerase (RNA) III (DNA directed) polypeptide E)
- Polr3a (polymerase (RNA) III (DNA directed) polypeptide A)
- Polr2h (polymerase (RNA) II (DNA directed) polypeptide H)
- Bdp1 (B double prime 1, subunit of RNA polymerase III transcription initiation factor IIIB)

Regulator: Brf1 (BRF1, RNA polymerase III transcription initiation factor 90 kDa subunit)
